Organism: Homo sapiens
Source: Gene Ontology annotations
Aspect: cellular component
Evidence codes: IBA biological aspect of ancestor; IEA electronic annotation

Genes annotated directly (1):
- NTN4 (netrin 4): part of, IBA

Genes annotated directly: part of, IEA (4):
LAMB2, LAMA1, LAMB4, LAMB1

Further genes annotated to more specific terms (8):
- LAMA2
- LAMA3
- LAMA4
- LAMA5
- LAMB3
- LAMC1
- LAMC2
- LAMC3

GO term: laminin trimer
A large, extracellular glycoprotein complex composed of three different polypeptide chains, alpha, beta and gamma. Provides an integral part of the structural scaffolding of basement membranes.
Identifier: GO:0043256
Parent terms: is a extracellular protein-containing complex; part of laminin network
Child terms with annotated genes: laminin-111 trimer (3); laminin-211 trimer (3); laminin-121 trimer (3); laminin-221 trimer (3); laminin-332 trimer (3); laminin-311 trimer (3); laminin-321 trimer (3); laminin-411 trimer (3); laminin-421 trimer (3); laminin-511 trimer (3); laminin-521 trimer (3); laminin-213 trimer (3); laminin-3B32 trimer (3); laminin-423 trimer (3); laminin-522 trimer (3); laminin-523 trimer (3)
